GO term: rescue of stalled cytosolic ribosome
Species: Caenorhabditis elegans
Database: Gene Ontology annotations
Description: A process of cytosolic translational elongation that takes place when a cytosolic ribosome has stalled during translation, and results in freeing the ribosome from the stalled translation complex.
Identifier: GO:0072344
Parent terms: is a cytoplasmic translational elongation; is a ribosome disassembly
Aspect: biological process
Evidence codes: IBA biological aspect of ancestor; IEA electronic annotation

Genes annotated directly (3):
- trip-4 (TRIP4/RQT4 C2HC5-type zinc finger domain-containing protein): involved in, IEA
- znf-598 (RING-type E3 ubiquitin transferase): involved in, IEA; IBA
- Y82E9BR.18 (Nuclear export mediator factor NEMF): involved in, IBA; IEA

Genes annotated directly: involved in, IBA (6):
C13F10.5 hbs-1 pelo-1 rack-1 Y53G8AR.5 Y54E10A.11
